Gene set: Bed nuclei of the stria terminalis, anterior division, anterolateral area
Species: Mus musculus
Database: Enrichr library Allen Brain Atlas
Set type: genes expressed above or below the brain average in a brain structure
Resource: http://www.brain-map.org/

Up-regulated or higher (301):
Chrna2, Npy2r, Ca11, C6ORF201, Pde10a, Neto1, Nhej1, Nfatc2, Ca13, Chmp1b, Gprin3, Oprd1, Il36a, Syce1, Slc7a6, Penk, Ccna2, Fmo5, Slc2a12, Or51a7, Rasd2, Cacna2d3, Snx31, Mef2a, Tacr1,
Pcca, Drd2, Kcnip2, Mettl9, ZNF189, Zfp667, Arhgef9, Htr7, Lhx6, Trp73, Ucn3, Plcl2, Kcnj2, Ppp3ca, Cdo1, Drd3, Meis2, Arpp19, Slc39a2, Baiap2, Hoxb8, Cacng3, Pde1c, Rbbp9, Ccnl1,
Plk2, Prkg1, Ippk, Tial1, Thbs3, Htr1b, C1ORF234, Hnrnph3, Rasal1, Strn, Pde1a, Cdc42ep3, Wfs1, Tac2, Sorcs3, Sh2d5, Slc40a1, Tsc2, Peg10, Gnal, Gabrg1, Inf2, Itgb1bp1, Mb, Rgs9bp,
Copg2, Tbc1d16, C11ORF52, Ffar3, H2ac15, Tecrl, ZNF799, Pbx3, Drd1, Sack1b, Trim59, Rbm27, Col6a1, Prkch, Il1rl2, Ecel1, Bcl11b, Hpca, Gpr88, Gp1bb, Serpine2, Scn5a, Adcy5, Nenf, Erlin1,
Lypd1, Ppp1r1b, Grm7, Amn, Srsf7, Slc28a3, Pcdhga9, Lratd1, Ccdc7a, Zfp287, Gal, C7ORF34, Zc3h12d, Srd5a2, Abcc6, Dgat2, Bhlhb9, Ergic2, Galr1, Avil, Ppp1r2, Slfn5, Crym, Hydin, Adora2a,
Zscan12, Lsm10, Ssh2, Wnt3a, Syt10, Nts, Gad1, Rps6ka2, S1pr3, Tmtc4, Ntrk1, Rgs9, Chrm1, Nt5c1b, Itprip, Tomm70a, Fam171a1, Fam53a, Cpsf3, Dpy19l3, Rin1, Zdbf2, Hoxc8, Cebpd, Cacna1e,
Galnt13, Prss27, Sertad4, MGC50722, Kctd11, Ptges, Jph4, Rgs2, Mfge8, Gpc3, Pde7b, Cenph, Actn1, Myo1a, Pde11a, Gpr19, Pdpk1, Selenbp1, Kcna4, Lpcat1, Slc35d3, Ift70b, Or52b4, Npepl1, Tafa3,
Opn4, Prpsap1, Ddb2, Cnot10, Fkbp1a, Rps6ka5, Coq8b, Klhl7, Mrtfa, Spock3, Top1, Lmln, Map2k1, Kcnq5, Shkbp1, Cbx5, Fam110b, Nup205, Ing4, Rfc2, Alox15, Tyro3, Traip, Zfp64, Crabp1,
Cd22, Otof, Serpina9, Acsl5, Fpgs, Trim55, Spg21, ZNF483, Fgf9, Zswim5, Xpa, Pdgfra, Tmem131l, Kcnab1, Rap2b, Gpr83, Cpne5, Tfap2e, C2cd2l, Chrm5, Grm3, Ascl1, Pdyn, Dlx6, Csmd3,
Rgs20, Med16, Tesc, Apobec4, Ric8b, Sema4d, Rem2, Usp12, Phka1, Hap1, Gpr6, Rps6ka4, Paqr5, Dock10, Sytl5, Gnb4, Ngb, Nphp1, Zbtb20, Tigd3, Fyb2, Ca1, Col16a1, Gtf3a, Epm2aip1,
S100a6, Chrna10, Tmem35a, Slc17a8, Osbpl8, Dzip1l, Stk26, Nnat, Ca12, Rcn1, Gucy2c, Hmgxb3, Tet1, LOC101929469, Flrt3, Gnai2, Txndc5, Clcf1, Tnfsf14, Grhpr, Gad2, Kctd12, Cpne2, Gpr17, Ring1,
Mak16, Alk, Ptpn5, Msx2, Gpr101, Sesn3, Sgcz, Calb1, Ap4m1, Araf, Man1a, Gucy1a1, Kcna5, RNASET2, Sowaha, Hirip3, Dlk1, Syt6, Sh3rf2, Usp39, Ezr, Smpd3, Ryr1, Atxn7l2, Dgkb,
Tab3

Down-regulated or lower (300):
Abhd16b, Acss3, Adam2, Adamts19, Adamtsl4, Adra2a, Agtpbp1, Aifm3, Aimp2, Akr7a5, Alg1, Allc, Ankrd2, Ap3m1, Apba1, Arhgap17, Asb6, Ascc3, Tat, Atl3, Atm, Atpsckmt, B3gat3, B3gnt4, B3gnt7,
Bche, Best2, Bpifa3, Btd, C10ORF88, C11ORF63, C19ORF24, C1ORF85, C1QTNF9B, C2ORF72, C2ORF76, C6ORF15, C8ORF59, C9ORF64, Cacybp, Casp8ap2, Ccnj, Cd164l2, Cd34, Cd3g, Cds2, Cdyl2, Cenpq, Cep192, Cep70,
Chek2, Chmp2b, Cib3, Ckmt2, Cldnd1, Cln3, Cntn4, Coil, Col5a3, Coq6, Cpxcr1, Crisp1, Crppa, Csnk1g3, Cspp1, Ctla4, Cwf19l2, Ddx59, Dnaja1, Dnase1l1, Dvl3, Eloc, Elovl2, Ergic1, Eri1,
Fam234a, Fbn1, Fgf5, Fmo4, Foxi1, Foxo4, Frmpd1, Fsip1, Fsip2, Fth1, Fundc1, Fzd9, Gas1, Gask1a, Gja8, Glb1, Gle1, Glis3, Golph3l, Gon4l, Gpatch2, Grap2, GZMH, H2bc7, Hax1,
Hecw1, Hemk1, Hif1an, Hoxc4, Hsd17b14, Hsd3b1, Hspb6, Ifit1, Igf2r, Il11ra1, Impa2, Incenp, Ino80d, Ipp, Itgb6, Jund, Katnb1, Kcnu1, Krt27, Krt40, Laptm4a, Lepr, Lipt2, Lmna, Loxl1,
Lpar3, Lpar5, Lrig2, Lrrcc1, Ltc4s, Mafg, Manba, Map2k2, Map3k11, Marchf1, Mastl, Matn3, Mcm9, Med21, Med22, Mepe, Mex3a, Mfsd12, Mfsd6, Mid1, Mindy3, Mlx, Mmp20, Morn5, Mrpl11,
Mrpl22, Mrpl35, Mrpl43, Mrpl47, Mtch2, Mthfsd, Myh3, Myl12b, Naa20, Neurl3, Nfkbie, Nkpd1, Nmnat1, Nol10, Nop53, Nr1d1, Nr2e3, Nr4a2, Nrn1, Nsmce1, Nt5dc3, Nudt5, Nufip1, Nup54, Oas3,
Or13d1, Or1j1, Or52l1, Ovch2, P4ha2, Pakap, Pdhx, Pdss1, Pef1, Pfdn4, Pgc, Pigx, Pin1, Pip4p2, Pir, Plin5, Pnliprp2, Pnpla2, Pomp, Ppfia1, Ppm1g, Prdx4, Prelp, Prkaa2, Prr23a1,
Prss38, Psme3, Ptgis, Pus10, Qprt, Rab10, Rab20, Rb1cc1, Rbbp4, Rfxank, Rhoc, Rhoj, Ripply2, Rnf185, Rnf41, Rnps1, Rpa1, Rpp25, Rpp40, Rtn4ip1, Sack1h, Sav1, Scand1, Sec23a, Sec24b,
Senp5, Shox2, Siglece, Sinhcaf, Slamf9, Slc17a3, Slc25a20, Slc27a3, Slc27a5, Slc35a3, Slc38a12, Slc39a9, Slc43a1, Smc2, Smg6, Smtnl2, Snap23, Snrpd3, Snta1, Snx11, Spata20, St3gal3, Stap2, Stk3, Szt2,
Taf13, Tarm1, Tbc1d12, Tbc1d7, Tcea3, Tdp2, Terb1, Thumpd2, Tmed6, Tmem150c, Tmem208, Tmem60, Tmf1, Tnk1, Tph1, Traf3ip3, Tram2, Trib3, Trmt112, Ttbk1, Ttc4, Ttll5, Ube2f, Ubxn2a, Uchl5,
UGT2B7, Usp36, Usp44, Utp3, Vgll4, Vnn1, Blm, Wfikkn1, Wiz, Wwox, Yif1a, Zbbx, Zc3h12a, Zcchc4, Zfp622, Zfp639, Zfp69, Zfp865, Zfyve19, Zg16, ZNF420, ZNF519, ZNF567, Zranb3, Zup1
